# Leukemia_Hamamura07_17genes

Organism: Homo sapiens
Source: GeneSigDB
Tissue: Leukemia
Study organism: Human
Platform: Custom Oligo Array
Source paper: PMID 17895889, Table1b1

Table 1. Identification of genes affected by bortezomib treatment; (b) Downregulated genes whose expression level was lower than four-fold compared to those in untreated cells

Genes (17):
AC104304.1, BCL2, CD27, CGREF1, CUL1, GADD45B, IL18R1, IL1R1, IL23A, IL6, NFKBIA, SNCA, TCEAL1, TCF4, TCF7L2, TLR4, VEGFB
